Organism: Sus scrofa
Source: Gene Ontology annotations
Aspect: biological process
Evidence codes: IBA biological aspect of ancestor; IEA electronic annotation

Genes annotated directly (1):
- MYOCD (myocardin): involved in, IBA; IEA

Genes annotated directly: involved in, IEA (8):
- ALPK3 (alpha kinase 3)
- ASB2 (ankyrin repeat and SOCS box containing 2)
- BMP2 (bone morphogenetic protein 2)
- GREM1 (gremlin 1, DAN family BMP antagonist)
- KDM6B (lysine demethylase 6B)
- MESP1 (mesoderm posterior bHLH transcription factor 1)
- SIK1 (salt inducible kinase 1)
- TBX5 (T-box transcription factor 5)

Further genes annotated to more specific terms (21):
- NEB (nebulin)
- IRX3 (iroquois homeobox 3)
- MYLK3 (myosin light chain kinase 3)
- NKX2-6 (NK2 homeobox 6)
- ALPK2 (alpha kinase 2)
- BMP10 (bone morphogenetic protein 10)
- MEF2C (myocyte enhancer factor 2C)
- PDGFRB (platelet derived growth factor receptor beta)
- ISL1 (ISL LIM homeobox 1)
- LRRC10 (leucine rich repeat containing 10)
- PDGFRA (platelet derived growth factor receptor alpha)
- CSRP3 (cysteine and glycine rich protein 3)
- WNT3A (Wnt family member 3A)
- NEBL (nebulette)
- HEY2 (hes related family bHLH transcription factor with YRPW motif 2)
- TBX18 (T-box transcription factor 18)
- PRICKLE1 (prickle planar cell polarity protein 1)
- MAML1 (mastermind like transcriptional coactivator 1)
- PROX1 (prospero homeobox 1)
- SHOX2 (SHOX homeobox 2)
- NRAP (nebulin related anchoring protein)

GO term: cardiac muscle cell differentiation
The process in which a cardiac muscle precursor cell acquires specialized features of a cardiac muscle cell. Cardiac muscle cells are striated muscle cells that are responsible for heart contraction.
Identifier: GO:0055007
Synonyms: cardiomyocyte differentiation
Parent terms: is a cardiocyte differentiation; is a striated muscle cell differentiation; part of cardiac muscle tissue development
Child terms with annotated genes: atrial cardiac muscle cell differentiation (1); ventricular cardiac muscle cell differentiation (5); cardiac muscle cell development (21); cardiac pacemaker cell differentiation (6); cardiac muscle cell fate commitment (3); His-Purkinje system cell differentiation (2)
